Organism: Homo sapiens
Source: DISEASES (Jensen lab), knowledge channel; confidence from 1 to 5

Genes annotated directly (1):
- SHOX (SHOX homeobox): confidence 5, MedlinePlus

Term: ICD10:Q96
